Severe growth deficiency-strabismus-extensive dermal melanocytosis-intellectual disability syndrome ORPHA:488627
Homo sapiens, Enrichr library Orphanet Augmented 2021

Set type: genes associated with a disease
Resource: http://www.orphadata.org/

Genes (101):
TIPRL, TRMT10C, RPL26L1, METTL18, TOMM22, TEX30, GPN3, PWP1, CHCHD1, TXNDC9, CPSF3, MRPL36, CDC123, NIP7, SNRPG, MRPL32, COA6, MTERF3, PRPF4, ALKBH1, MRPS9, MRPS31, NIFK, LSM6, DUSP12,
METTL5, CHCHD4, HCCS, RPP38, TGDS, GPN1, PAK1IP1, MRPL47, CCT8, TIMM10, PSMA5, RPF1, CLP1, MIX23, ABRAXAS2, DRG1, MRPL1, TMEM186, CHAC2, PINX1, TRMT10A, COIL, ZCCHC10, SNRPF, DPM1,
AIMP1, PSMA2, JAGN1, YEATS4, SAAL1, RIOK2, PSMA4, FASTKD3, EIF3M, PUS3, LRR1, MRPL45, MMADHC, MRPL58, TIMM8A, KARS1, TRIAP1, NOL11, TMA16, MRPL13, LYAR, ALG5, ACTL6A, TFB2M, MRM2,
RIOK1, RBMX2, POLR1F, MAGOH, SNRPB2, MRPL44, TIMM9, MRPL39, LTV1, THAP1, MAIP1, RPP40, NDUFA12, RAMAC, WDR53, TMEM126A, AK6, RPF2, SF3B6, C18ORF21, MRPL16, OSTC, SNRPE, SS18L2, YARS2,
CDC26
